Organism: Mus musculus
Source: NCI-Nature Pathway Interaction Database, Enrichment Map gene sets
Note: members projected from human orthologs

Genes (30):
Agap2, Bcar1, Camk2a, Dapk1, Dcc, Dock1, Elmo1, Fyn, Map1b, Map2k1, Map2k2, Mapk1, Mapk3, Myo10, Nck1, Ntn1, Pak1, Pik3ca, Pik3r1, Plcg1, Ptk2, Rac1, Rhoa, Src, Trio,
Unc5a, Unc5b, Unc5c, Wasl, Yes1

Pathway: Netrin-mediated signaling events
